Ponatinib
Homo sapiens, Harmonizome dataset DrugBank Drug Targets

A benzamide obtained by the formal condensation of the carboxy group of 3-(imidazo[1,2-b]pyridazin-3-ylethynyl)-4-methylbenzoic acid with the anilino group of 4-[(4-methylpiperazin-1-yl)methyl]-3-(trifluoromethyl)aniline. (Chemical Entities of Biological Interest Ontology, CHEBI_78543)

Link: http://www.drugbank.ca/drugs/DB08901
Set type: drug
Association: protein-drug associations by manual literature curation
Measurement: association by literature curation

Genes (17):
PDGFRA ABCB11 ABL1 FGFR2 FLT3 LCK KDR TEK ABCG2 RET FGFR4 BCR SRC FGFR3 FGFR1 KIT LYN
